Organism: Homo sapiens
Source: Enrichr library DisGeNET
Set type: genes associated with a disease
Resource: https://www.disgenet.org

Genes (9):
AKR1C3, EGFR, LCN2, MAPK3, MSN, ROCK2, TGFB1, VEGFC, XPNPEP2

Gene list: cervical cancer metastasis
